Phenotype: resistance to chemicals: increased (L-canavanine)
Species: Saccharomyces cerevisiae S288C
Database: Saccharomyces Genome Database phenotype annotations
Parent terms: is a resistance to chemicals: increased

Genes whose perturbation gives this phenotype (195):
- YLR046C: null, large-scale survey PMID:21880895
- SWD1: null, large-scale survey PMID:21880895
- YPL257W: null, large-scale survey PMID:21880895
- IPA1: conditional, classical genetics PMID:29519818
- EMP47: null, large-scale survey PMID:21880895
- ARG82: unspecified, classical genetics PMID:5434281
- YPR096C (uncharacterized protein): null, large-scale survey PMID:21880895
- RPL11B: null, large-scale survey PMID:21880895
- RPL2B: null, large-scale survey PMID:21880895
- DNF2: null, large-scale survey PMID:21880895
- UBR2 (putative ubiquitin-protein ligase UBR2): null, classical genetics PMID:21931558
- BRE1 (E3 ubiquitin-protein ligase BRE1): null, large-scale survey PMID:21880895
- GIC2: null, large-scale survey PMID:21880895
- PRS5: null, large-scale survey PMID:21880895
- AIM33: null, large-scale survey PMID:21880895
- BUD32 (serine/threonine protein kinase BUD32): null, classical genetics PMID:16361226
- MCM16: null, large-scale survey PMID:21880895
- YML082W (putative cystathionine gamma-synthase): null, large-scale survey PMID:21880895
- CFF1: null, large-scale survey PMID:21880895
- BLS1: null, classical genetics PMID:23547030
- SFP1: null, large-scale survey PMID:21880895
- CTS1: null, large-scale survey PMID:21880895
- CPR8: null, large-scale survey PMID:21880895
- MAK10: null, large-scale survey PMID:21880895
- YAP7: null, large-scale survey PMID:21880895
- TPS1: null, large-scale survey PMID:21880895
- FUN14: null, large-scale survey PMID:21880895
- SPO7: null, large-scale survey PMID:21880895
- CEM1: null, large-scale survey PMID:21880895
- EHD3: null, large-scale survey PMID:21880895
- EMC6: null, large-scale survey PMID:21880895
- YPT6: null, large-scale survey PMID:21880895
- PCL8: null, large-scale survey PMID:21880895
- KXD1 (Kxd1p): null, classical genetics PMID:23547030
- BNA7: null, large-scale survey PMID:21880895
- SBP1: null, large-scale survey PMID:21880895
- YHR022C: null, large-scale survey PMID:21880895
- YPL150W: null, large-scale survey PMID:21880895
- YLL020C: null, large-scale survey PMID:21880895
- STP1: null, large-scale survey PMID:21880895
- SYT1: null, large-scale survey PMID:21880895
- NMD2: null, large-scale survey PMID:21880895
- ZRG17: null, large-scale survey PMID:21880895
- MAK31: null, large-scale survey PMID:21880895
- SOA1: null, large-scale survey PMID:21880895
- BMH2: null, large-scale survey PMID:21880895
- YOR029W: null, large-scale survey PMID:21880895
- ARG80: null, large-scale survey PMID:21880895
- BUL1: null, large-scale survey PMID:21880895
- HOL1: null, large-scale survey PMID:21880895
- YBR178W: null, large-scale survey PMID:21880895
- ELO2: null, large-scale survey PMID:21880895
- HIS1: null, large-scale survey PMID:21880895
- SFM1: null, large-scale survey PMID:21880895
- SRO77: null, large-scale survey PMID:21880895
- PHO92: null, large-scale survey PMID:21880895
- ELO3: null, large-scale survey PMID:21880895
- BUD17: null, large-scale survey PMID:21880895
- YIL165C: null, large-scale survey PMID:21880895
- KTD1: null, large-scale survey PMID:21880895
- STI1: null, large-scale survey PMID:21880895
- RTT10: null, large-scale survey PMID:21880895
- ECM8: null, classical genetics, increased resistance to amino acid analogs canavanine, thialysine and AZC PMID:33082270
- TOD6: null, large-scale survey PMID:21880895
- VAB2: null, large-scale survey PMID:21880895; null, classical genetics PMID:23547030
- YDR094W: null, large-scale survey PMID:21880895
- CYB5: null, large-scale survey PMID:21880895
- NPR1: null, classical genetics PMID:16361226
- MTC7: null, large-scale survey PMID:21880895
- GAT4: null, large-scale survey PMID:21880895
- CPR3: null, large-scale survey PMID:21880895
- SNN1: null, classical genetics PMID:23547030
- EIS1: null, large-scale survey PMID:21880895
- ALY1 (Aly1p): null, classical genetics, nitrogen-limiting medium (0.25% NH4) PMID:20739461
- PKH1: null, large-scale survey PMID:21880895
- EMC5: null, large-scale survey PMID:21880895
- MIP6 (Mip6p): null, large-scale survey PMID:21880895
- SSO2: null, large-scale survey PMID:21880895
- PEX11: null, large-scale survey PMID:21880895
- PIF1: null, large-scale survey PMID:21880895
- BUL2: null, large-scale survey PMID:21880895
- YLL032C: null, large-scale survey PMID:21880895
- NGG1: null, large-scale survey PMID:21880895
- XRN1: null, classical genetics PMID:16361226
- OSH2: null, large-scale survey PMID:21880895
- GSF2: null, large-scale survey PMID:21880895
- YPR084W: null, large-scale survey PMID:21880895
- ATP12: null, large-scale survey PMID:21880895
- NIT1: null, large-scale survey PMID:21880895
- EFT2: null, large-scale survey PMID:21880895
- TDA9: null, large-scale survey PMID:21880895
- TRP4: null, large-scale survey PMID:21880895
- IOC4: null, large-scale survey PMID:21880895
- CAN1: null, large-scale survey PMID:21880895
- GYL1: null, large-scale survey PMID:21880895
- UPF3: null, large-scale survey PMID:21880895
- SIR2: null, large-scale survey PMID:21880895
- YOL024W: null, large-scale survey PMID:21880895
- YML084W: null, large-scale survey PMID:21880895
- PSY3: null, large-scale survey PMID:21880895
- YDR095C: null, large-scale survey PMID:21880895
- YPR092W: null, large-scale survey PMID:21880895
- YJL107C: null, large-scale survey PMID:21880895
- DOS2: null, large-scale survey PMID:21880895
- IST1: null, large-scale survey PMID:21880895
- IPT1 (inositolphosphotransferase): null, large-scale survey PMID:21880895
- DUS1: null, large-scale survey PMID:21880895
- UBC4 (E2 ubiquitin-conjugating protein UBC4): overexpression, classical genetics PMID:17090950
- NAM7: null, large-scale survey PMID:21880895
- ENT2: null, large-scale survey PMID:21880895
- YBL053W: null, large-scale survey PMID:21880895
- ALY2: null, classical genetics, nitrogen-limiting medium (0.25% NH4) PMID:20739461; null, classical genetics PMID:20956561
- SKN7: null, large-scale survey PMID:21880895
- YNL266W: null, large-scale survey PMID:21880895
- RRD2: null, large-scale survey PMID:21880895
- PAU7: null, large-scale survey PMID:21880895
- FMP16: null, large-scale survey PMID:21880895
- YAP1 (DNA-binding transcription factor YAP1): null, large-scale survey PMID:21880895
- RRT2: null, large-scale survey PMID:21880895
- HXT12: null, large-scale survey PMID:21880895
- ERP2 (Erp2p): null, large-scale survey PMID:21880895
- STP4: null, large-scale survey PMID:21880895
- SLG1: null, large-scale survey PMID:21880895
- LAG2: null, large-scale survey PMID:21880895
- ALO1 (D-arabinono-1,4-lactone oxidase): null, large-scale survey PMID:21880895
- DAL81: null, classical genetics, increased resistance to amino acid analogs canavanine and AZC PMID:33082270
- TAT2: null, large-scale survey PMID:21880895
- SIW14: null, large-scale survey PMID:21880895
- RAD33: null, large-scale survey PMID:21880895
- MSC3: null, large-scale survey PMID:21880895
- CGI121: null, large-scale survey PMID:21880895
- MSB3: null, large-scale survey PMID:21880895
- UIP3: null, large-scale survey PMID:21880895
- CSI1: null, large-scale survey PMID:21880895
- YPQ2: null, classical genetics PMID:23169667; null, classical genetics PMID:32776922
- DFP1: null, large-scale survey PMID:21880895
- MRPL50: null, large-scale survey PMID:21880895
- ZNG1: null, large-scale survey PMID:21880895
- PRM10: null, large-scale survey PMID:21880895
- GLO4: null, large-scale survey PMID:21880895
- SKG3: null, large-scale survey PMID:21880895
- EMC2: null, large-scale survey PMID:21880895
- NHA1: null, large-scale survey PMID:21880895
- SNX3: null, large-scale survey PMID:21880895
- CNL1: null, classical genetics PMID:23547030
- SKI7 (Ski7p): null, large-scale survey PMID:21880895
- FUN26: null, large-scale survey PMID:21880895
- YDR124W (uncharacterized protein): null, large-scale survey PMID:21880895
- SKO1: null, large-scale survey PMID:21880895
- YPQ1: null, classical genetics PMID:23169667
- UBC6: overexpression, classical genetics PMID:17090950
- SSY1: null, classical genetics, increased resistance to arginine analog L-canavanine PMID:33978245
- KIP1: null, large-scale survey PMID:21880895
- FRE8: null, large-scale survey PMID:21880895
- IDP1: null, large-scale survey PMID:21880895
- MUB1: null, classical genetics PMID:21931558
- PFA3 (palmitoyltransferase PFA3): null, large-scale survey PMID:21880895
- MAK3: null, large-scale survey PMID:21880895
- SEC66: null, large-scale survey PMID:21880895
- NDE1: null, large-scale survey PMID:21880895
- SYH1: null, large-scale survey PMID:21880895
- SUR2: null, large-scale survey PMID:21880895
- YML083C: null, large-scale survey PMID:21880895
- ECM18: null, large-scale survey PMID:21880895
- TRS85: null, large-scale survey PMID:21880895
- FIN1: null, large-scale survey PMID:21880895
- YML089C: null, large-scale survey PMID:21880895
- LST8: unspecified, classical genetics PMID:9409822
- LEM3: null, large-scale survey PMID:21880895
- VTS1: null, large-scale survey PMID:21880895
- TPI1: null, large-scale survey PMID:21880895
- TOS7: null, large-scale survey PMID:21880895
- GAT1: null, large-scale survey PMID:21880895
- OCA5: null, large-scale survey PMID:21880895
- SHR3: null, classical genetics PMID:9409822; unspecified, classical genetics PMID:5541525
- RNH203: null, large-scale survey PMID:21880895
- SNX41: null, large-scale survey PMID:21880895
- CWH43: null, large-scale survey PMID:21880895
- MNL1: null, large-scale survey PMID:21880895
- YPR050C: null, large-scale survey PMID:21880895
- RAD23 (Rad23p): null, large-scale survey PMID:21880895
- PTC4: null, large-scale survey PMID:21880895
- LDO45: null, large-scale survey PMID:21880895
- YDR426C: null, large-scale survey PMID:21880895
- PIN4: null, large-scale survey PMID:21880895
- EBS1: overexpression, classical genetics PMID:16467471; null, large-scale survey PMID:21880895
- YNR061C: null, large-scale survey PMID:21880895
- IAT4: null, large-scale survey PMID:21880895
- UBC7: overexpression, classical genetics PMID:17090950
- YDR509W: null, classical genetics, increased resistance to amino acid analogs canavanine and AZC PMID:33082270
- UBC8: overexpression, classical genetics PMID:17090950
- BLI1: null, classical genetics PMID:23547030
- ADA2: null, large-scale survey PMID:21880895
- NIT2: null, large-scale survey PMID:21880895
- NOP8: conditional, classical genetics, permissive temperature (30°C), increased resistance to amino acid analogs canavanine and AZC PMID:33082270
